Disease: spondylocarpotarsal synostosis syndrome
Species: Caenorhabditis elegans
Database: Alliance of Genome Resources disease annotations
Description: A bone development disease that is characterized by postnatal progressive vertebral fusions frequently manifesting as block vertebrae, contributing to an undersized trunk and a disproportionate short stature, scoliosis, lordosis, carpal and tarsal synostosis, with club feet and a mild facial dysmorphism, and that has material basis in autosomal recessive inheritance of homozygous or compound heterozygous mutation in the filamin B (FLNB) gene on chromosome 3p14.3.
Identifier: DOID:0090116
Synonyms: congenital scoliosis with unilateral unsegmented bar; congenital synspondylism; SCT; SCT syndrome; spondylocarpotarsal syndrome; spondylocarpotarsal synostosis
Parent terms: is a autosomal recessive disease; is a scoliosis; is a synostosis; is a syndrome; is a Multiple Abnormalities
Evidence codes: IEA electronic annotation

Associated genes (5):
- fln-1 (Calponin-homology (CH) domain-containing protein;FiLamiN (actin binding protein) homolog): implicated via orthology, IEA based on FLNB (Hsa), Flnb (Mmu)
- myo-2 (Myosin-2): implicated via orthology, IEA based on smyhc1 (Dre)
- myo-3 (Myosin-3): implicated via orthology, IEA based on smyhc1 (Dre)
- myo-5 (MYOsin heavy chain structural genes): implicated via orthology, IEA based on smyhc1 (Dre)
- unc-54 (Myosin-4): implicated via orthology, IEA based on smyhc1 (Dre)
